positive regulation of transport
Homo sapiens, miEAA, miRPathDB GO Biological process mature

microRNAs (27):
- hsa-miR-1-3p
- hsa-miR-125a-5p
- hsa-miR-126-3p
- hsa-miR-133b
- hsa-miR-138-5p
- hsa-miR-143-3p
- hsa-miR-145-5p
- hsa-miR-146a-5p
- hsa-miR-199a-5p
- hsa-miR-200b-3p
- hsa-miR-200c-3p
- hsa-miR-203a-3p
- hsa-miR-205-5p
- hsa-miR-206
- hsa-miR-21-5p
- hsa-miR-214-3p
- hsa-miR-223-3p
- hsa-miR-27a-3p
- hsa-miR-29a-3p
- hsa-miR-29b-3p
- hsa-miR-30a-3p
- hsa-miR-31-5p
- hsa-miR-34a-5p
- hsa-miR-451a
- hsa-miR-625-3p
- hsa-miR-877-3p
- hsa-miR-9-5p
